PIK3R4 (phosphoinositide-3-kinase regulatory subunit 4)
Homo sapiens, KEA3, prePPI library

Content: binding partners predicted by PrePPI

Interacting proteins (338):
CSNK2A3 PIK3CA WDR7 CCNT1 SMAD3 CDK10 FYN LYN RAF1 STK40 STK3 ESR2 WDR36 TARS1 RIPK4 PRAG1 PTPN11 DAPK1 SYK COPB2 PRKAR1B TAOK3 RIPK1 PRKG2 CDK2
YWHAZ AKT1 TAOK1 PAXIP1 PLK1 OXSR1 AURKC DYRK1A KSR2 RBBP7 MAP3K7 TBCK CSNK2A2 CDK13 PRKAA1 MRE11 PAPOLG PHKG2 TRIB3 STAT1 PKMYT1 MYO3B DCLK1 CUL2 ELAVL1
PRKCQ PTK6 STK31 SF3B3 PDPK1 PRKCH MAP1LC3C NRBF2 STK38L PRKACB NTRK1 CUL1 HIPK1 SRC CDK9 NEK3 TAF1 MATK MAP4K4 ERN1 SMU1 CDK4 CTNNB1 CHEK1 WDR5B
YWHAQ SPEG PRKY LATS1 SUMO1 SRPK2 SFN RPS6KA4 MAP3K13 TSSK4 JADE2 HDAC2 TESK2 MAP3K21 ULK2 REPS1 XRCC3 EP300 PRKCE CCNB1 MAP2K5 DDX31 PTK2 HSP90AA1 ATG16L1
CTR9 RPS6KC1 TLK2 GRK4 SNRK PDPK2P MELK STK35 UHMK1 BRCA1 TAOK2 MAP4K1 SGK3 EZR RBBP4 MAPK14 GRK7 PRKCZ TRIM28 CDK8 PRPF4 ABL1 MKNK1 ANAPC4 CEP43
TSSK2 CAMK2G GSK3A CSNK2A1 BRSK2 STK4 HSPA4 RPS6KA6 CLTC GOLGB1 PRKD3 PRKCG MKNK2 CCND1 SKIC8 TRIO CDK11B IRAK1 MAST2 DAPK2 GRK2 TSSK1B WDR3 MAP4K5 COPB1
CDK12 SIK2 ATG14 RPS3 RPS6KB1 USP39 BMPR1A NEK11 MYO3A WNK2 TLK1 CAMKK2 MAP4K3 MAPKAPK5 ROCK2 BMPR2 CLK1 TNIK MAP3K2 SHC1 ROCK1 CDK1 NLK MAPK6 MINK1
STK33 ABI1 GRK5 MSN PAK1 NEK9 RACK1 CSNK1A1L PRKAR2B EGFR SIN3A PLK2 ATM MAP3K19 CSNK1D MOV10 NEK4 YWHAB HIPK3 PRKCB PRKX TNKS2 PEAK1 ZMYND8 PAK2
MAPK1 PKN1 NRBP1 PRKAR2A PHKG1 PRKCI WDR48 PARP1 EIF2AK3 MAST3 CUL3 CCND2 HUNK SNW1 AAK1 SMC3 WDR20 SCYL2 EED CDC42BPB HNRNPU FBXW11 KRIT1 MAPK3 STK38
UVRAG CSNK1A1 MAST4 NMT1 PRKACA WDR5 PAK3 CSNK1E H3-3A CAMKV NXF1 NEK6 APC STK36 CAMKK1 PIK3C3 SUMO2 CUL4B IKBKB CAND1 LATS2 NMT2 MTOR MAP3K20 XPO1
BUB1B TLE1 MARK2 MAP3K3 BRSK1 PLK4 STK32B SMAD4 MAP3K1 DHX9 TAF5 RYK CDC42BPA TNKS SCYL3 AKT3 CSNK1G3 EIF2AK4 NEK1 AURKA JAK1 CIT RAD50 DSTYK YES1
MAP2K7 PRKCA MASTL PRKDC CLK4 NEK8 MAP3K4 HIRA PKN3 TESK1 STK17B CDKL1 RPS6KA3 PHIP MAST1 TSSK6 ILK CLK2 YWHAE STK25 HSP90AB1 VHL MAPRE1 STK11 YWHAG
MARK3 CILK1 RUBCN MAP4K2 CHUK GSK3B LIMK2 ATR MAP3K10 PRKACG UBC BECN1 TRRAP BARD1 PPP1R12A STK17A TGFBR1 UBR5 PRMT5 NUAK2 STK24 PRP4K PLRG1 PAFAH1B1 CHEK2
GRB2 RIOK3 PKN2 GRK3 CDK11A PAN3 STRADB PRKCD PARD6A BRAF SIK3 NUAK1 RPS17
